# cell cycle variant

Organism: Caenorhabditis elegans
Source: WormBase phenotype annotations
Further genes annotated only to more specific terms: 1016

Cells of the animals exhibit variations in the initiation, progression or exit from the biochemical and morphological processes that occur during successive replication or nuclear replication events from that observed for control animals.

Genes whose perturbation gives this phenotype (8):
- gad-1 (Gastrulation defective protein 1): (allele) WBPaper00003128
- gid-7 (CTLH domain-containing protein;WD_REPEATS_REGION domain-containing protein): (RNAi) WBPaper00024874
- cki-1 (Cyclin-dependent kinase inhibitor 1): (RNAi) WBPaper00003201
- chk-1 (Serine/threonine-protein kinase chk-1): (RNAi) WBPaper00024874; (RNAi) WBPaper00024206
- mdf-1 (uncharacterized protein): (RNAi) WBPaper00031557
- hpr-17 (uncharacterized protein): (allele) WB:WBVar00250565
- wrn-1 (ATP-dependent helicase wrn-1): (RNAi) WBPaper00024206
- san-1 (BUB1 N-terminal domain-containing protein): (RNAi) WBPaper00026995

Identifier: WBPhenotype:0000740
Parent terms: is a cell physiology phenotype
Child terms with annotated genes: DNA damage checkpoint variant (9); meiosis variant (748); interphase entry defective early emb (6); cell cycle defective early emb (324); metaphase to anaphase transition defect (19); cell cycle progression variant (38)
